Organism: Rattus norvegicus
Source: Gene Ontology annotations
Aspect: molecular function
Evidence codes: IBA biological aspect of ancestor; IEA electronic annotation; ISO sequence orthology; ISS sequence or structural similarity

Genes annotated directly (1):
- Sirt5 (sirtuin 5): enables, IEA; ISS; IBA; ISO

GO term: protein-malonyllysine demalonylase activity
Catalysis of the reaction: N(6)-malonyl-L-lysyl-[protein] + NAD+ + H2O = 2''-O-malonyl-ADP-D-ribose + nicotinamide + L-lysyl-[protein].
Identifier: GO:0036054
Synonyms: peptidyl-malonyllysine demalonylase activity; protein lysine demalonylation activity; protein malonyl lysine demalonylation activity
Parent terms: is a hydrolase activity, acting on carbon-nitrogen (but not peptide) bonds, in linear amides; is a catalytic activity, acting on a protein
